GO term: PTW/PP1 phosphatase complex
Species: Homo sapiens
Database: Gene Ontology annotations
Description: A protein serine/threonine phosphatase complex that contains a catalytic subunit (PPP1CA, PPP1CB or PPP1CC) and the regulatory subunits PPP1R10 (PNUTS), TOX4 and WDR82, and plays a role in the control of chromatin structure and cell cycle progression during the transition from mitosis into interphase.
Identifier: GO:0072357
Parent terms: is a protein phosphatase type 1 complex
Aspect: cellular component
Evidence codes: IBA biological aspect of ancestor; IDA direct assay; IEA electronic annotation; ISS sequence or structural similarity

Genes annotated directly (8):
- PPP1CA (protein phosphatase 1 catalytic subunit alpha): part of, IDA PMID:20516061; IDA PMID:31677974; IDA PMID:33264625; IDA PMID:39603239; 1 more
- PPP1CC (protein phosphatase 1 catalytic subunit gamma): part of, IDA PMID:20516061
- PPP1R10 (protein phosphatase 1 regulatory subunit 10): part of, IDA PMID:31677974; IDA PMID:33264625; IDA PMID:39603239; IDA PMID:39603240; 3 more
- PRR3 (proline rich 3): part of, IBA
- TOX4 (TOX high mobility group box family member 4): part of, IDA PMID:20516061; IDA PMID:39603239; IDA PMID:39603240
- PPP1CB (protein phosphatase 1 catalytic subunit beta): part of, IDA PMID:20354225; IDA PMID:20516061
- WDR82 (WD repeat domain 82): part of, IDA PMID:20516061; IDA PMID:39603239; IDA PMID:39603240
- PPP1R12A (protein phosphatase 1 regulatory subunit 12A): part of, IDA PMID:20354225
